ciliopathy
Homo sapiens, Alliance of Genome Resources disease annotations

A syndrome associated with mutations encoding defective proteins, which result in either abnormal function formation or function of cilia.

Identifier: DOID:0060340
Synonyms: ciliopathies
Parent terms: is a monogenic disease; is a syndrome; is a Multiple Abnormalities
Child terms with annotated genes: Alstrom syndrome (1); Joubert syndrome (41); Meckel syndrome (17); Caroli disease (2); Alsahan-Harris syndrome (1); Bardet-Biedl syndrome (29); Ciliary Motility Disorders (66)
Evidence codes: IAGP association of genotype and phenotype; IEA electronic annotation

Associated genes (44):
- FUZ (fuzzy planar cell polarity protein): implicated via orthology, IEA based on Fuz (Mmu)
- BBS5 (Bardet-Biedl syndrome 5): implicated via orthology, IEA based on bbs-5 (Cel)
- COX5A (cytochrome c oxidase subunit 5A): implicated via orthology, IEA based on cox5aa (Dre)
- PRKG2 (protein kinase cGMP-dependent 2): implicated via orthology, IEA based on egl-4 (Cel)
- RPGRIP1L (RPGRIP1 like): implicated via orthology, IEA based on mks-5 (Cel)
- IFT57 (intraflagellar transport 57): implicated via orthology, IEA based on che-13 (Cel)
- CEP290 (centrosomal protein 290): implicated via orthology, IEA based on cep290 (Dre)
- NPHP4 (nephrocystin 4): implicated via orthology, IEA based on nphp-4 (Cel)
- CC2D1A (coiled-coil and C2 domain containing 1A): implicated via orthology, IEA based on cc2d1a (Dre)
- PKD2 (polycystin 2, transient receptor potential cation channel): implicated via orthology, IEA based on pkd2 (Dre)
- INVS (inversin): implicated via orthology, IEA based on invs (Dre)
- MKS1 (MKS transition zone complex subunit 1): implicated via orthology, IEA based on mks-1 (Cel), mks1 (Dre)
- VANGL2 (VANGL planar cell polarity protein 2): implicated via orthology, IEA based on vangl2 (Dre)
- TOGARAM1 (TOG array regulator of axonemal microtubules 1): implicated via orthology, IEA based on che-12 (Cel)
- SPRY2 (sprouty RTK signaling antagonist 2): implicated via orthology, IEA based on Spry2 (Mmu)
- TEKT1 (tektin 1): implicated via orthology, IEA based on tekt1 (Dre)
- NHERF1 (NHERF family PDZ scaffold protein 1): implicated via orthology, IEA based on nherf1a (Dre)
- CC2D2A (coiled-coil and C2 domain containing 2A): implicated via orthology, IEA based on mks-6 (Cel)
- BBS4 (Bardet-Biedl syndrome 4): implicated via orthology, IEA based on bbs4 (Dre)
- TTC8 (tetratricopeptide repeat domain 8): implicated via orthology, IEA based on bbs-8 (Cel), ttc8 (Dre)
- RAB28 (RAB28, member RAS oncogene family): implicated via orthology, IEA based on rab-28 (Cel)
- CC2D2B (coiled-coil and C2 domain containing 2B): implicated via orthology, IEA based on mks-6 (Cel)
- IFT80 (intraflagellar transport 80): implicated via orthology, IEA based on ift80 (Dre)
- TOGARAM2 (TOG array regulator of axonemal microtubules 2): implicated via orthology, IEA based on che-12 (Cel)
- DNAI4 (dynein axonemal intermediate chain 4): implicated via orthology, IEA based on dnai4 (Dre)
- KIAA0753 (KIAA0753): implicated via orthology, IEA based on si:dkey-243i1.1 (Dre)
- RPGRIP1 (RPGR interacting protein 1): implicated via orthology, IEA based on mks-5 (Cel)
- MAP4K3 (mitogen-activated protein kinase kinase kinase kinase 3): implicated via orthology, IEA based on gck-2 (Cel)
- MAP4K2 (mitogen-activated protein kinase kinase kinase kinase 2): implicated via orthology, IEA based on gck-2 (Cel)
- PRKG1 (protein kinase cGMP-dependent 1): implicated via orthology, IEA based on egl-4 (Cel)
- MAP4K5 (mitogen-activated protein kinase kinase kinase kinase 5): implicated via orthology, IEA based on gck-2 (Cel)
- MKKS (MKKS centrosomal shuttling protein): implicated via orthology, IEA based on mkks (Dre)
- PLK4 (polo like kinase 4): implicated via orthology, IEA based on plk4 (Dre)
- KIF7 (kinesin family member 7): implicated via orthology, IEA based on Kif7 (Mmu)
- ARL6 (ARF like GTPase 6): implicated via orthology, IEA based on arl-6 (Cel)
- SCLT1 (sodium channel and clathrin linker 1): implicated via orthology, IEA based on Sclt1 (Mmu)
- TMEM67 (transmembrane protein 67): implicated via orthology, IEA based on tmem67 (Dre)
- B9D1 (B9 domain containing 1): implicated via orthology, IEA based on mksr-1 (Cel)
- RPGR (retinitis pigmentosa GTPase regulator): implicated, IAGP PMID:16055928
- TULP3 (TUB like protein 3): implicated via orthology, IEA based on tulp3 (Dre)
- B9D2 (B9 domain containing 2): implicated via orthology, IEA based on mksr-2 (Cel)
- MAP4K1 (mitogen-activated protein kinase kinase kinase kinase 1): implicated via orthology, IEA based on gck-2 (Cel)
- WDR11 (WD repeat domain 11): implicated via orthology, IEA based on Wdr11 (Mmu)
- WDR19 (WD repeat domain 19): implicated via orthology, IEA based on Wdr19 (Mmu)

Further genes annotated to more specific terms (120):
SLIT2 TTC12 BBS9 DNAH9 NEK10 DNAAF1 OFD1 CCDC40 FOXJ1 CEP41 LRRC56 DNAAF19 FAM149B1 SUFU WDPCP DAW1 CFAP74 CENPF RSPH4A ARL13A CLXN IFT172 BBS2 NME8 DNAAF5
CCDC28B TMEM107 CEP104 CFAP418 ZIC1 TMEM218 SDCCAG8 KIAA0586 TXNDC15 DNAH11 KIF14 DNAAF11 DNAI1 ODAD1 DNAAF2 ZNF423 IFT74 DNAL1 TUBB4B TBC1D32 BBIP1 DNAAF6 NPHP3 PIBF1 AHI1
NPHP1 TCTN1 MBL2 TMEM231 ANGPT2 SCAPER INPP5E CFAP54 TMEM237 DNAAF3 DNAJB13 CEP55 NME5 DNAH5 BBS7 ARL13B DNAH1 PCSK5 TRIM32 DPCD SPEF2 CPLANE1 CFAP298 DRC1 CEP120
BBS12 HYDIN RSPH3 KATNIP RSPH1 CFAP221 SPAG1 CBY1 AP1B1 TTC21B ODAD3 DRC2 CEP131 DRC4 TMEM216 CIROZ ARL3 TMEM138 BBS1 MCIDAS LZTFL1 PDE6D TP73 CSPP1 GAS2L2
TTLL1 DNAAF4 ZMYND10 CCNO CCDC39 ALMS1 BRWD1 TCTN2 IFT27 CCT5 ARMC9 TCTN3 STK36 DNAH7 BBS10 ODAD4 CFAP300 DNAI2 ODAD2 RSPH9
